# Intracranial Hemorrhage

Organism: Homo sapiens
Source: DisGeNET, all sources
Class: Pathologic Function

Score 0.3 or more (5):
- PLAU (plasminogen activator, urokinase)
- F7 (coagulation factor VII)
- PLAT (plasminogen activator, tissue type)
- SLC23A1 (solute carrier family 23 member 1)
- UBIAD1 (UbiA prenyltransferase domain containing 1)

Score 0.1 to 0.3 (33):
HBB, HSPB1, NOS3, TF, PPP1R1B, ALPL, ATP7A, CACNA1D, CBS, KRIT1, COL4A2, CST3, CYP11B1, CYP11B2, F2, F10, F13A1, GATA2, GBA1, GCDH, GNAQ, ITGA2B, ITGB3, KCNJ5, KRAS,
LMNA, SERPINF2, PMM2, PTEN, WAS, WIPF1, ADA2, CYP26C1

Score below 0.1, mostly text-mined (2):
IL6 TNF

UMLS: C0151699
